GO term: G2/M transition of mitotic cell cycle
Species: Rattus norvegicus
Database: Gene Ontology annotations
Description: The mitotic cell cycle transition by which a cell in G2 commits to M phase. The process begins when the kinase activity of M cyclin/CDK complex reaches a threshold high enough for the cell cycle to proceed. This is accomplished by activating a positive feedback loop that results in the accumulation of unphosphorylated and active M cyclin/CDK complex.
Identifier: GO:0000086
Synonyms: mitotic G2/M transition
Parent terms: is a mitotic cell cycle phase transition; is a cell cycle G2/M phase transition
Aspect: biological process
Evidence codes: IBA biological aspect of ancestor; IEA electronic annotation; IEP expression pattern; IMP mutant phenotype; ISO sequence orthology; ISS sequence or structural similarity; TAS traceable author statement

Genes annotated directly (12):
- Brsk1 (BR serine/threonine kinase 1): acts upstream of or within, ISO | involved in, IBA
- Brsk2 (BR serine/threonine kinase 2): involved in, IBA; ISO
- Cdc25a (cell division cycle 25A): involved in, IBA; ISO
- Cdc5l (cell division cycle 5-like): involved in, TAS PMID:11884640
- Cdk1 (cyclin-dependent kinase 1): involved in, ISS; IBA; IEA; ISO
- Cdk14 (cyclin-dependent kinase 14): involved in, IBA; IEA; ISO
- Cit (citron rho-interacting serine/threonine kinase): involved in, IMP PMID:12411428
- Ensa (endosulfine alpha): involved in, ISS
- Fbxl15 (F-box and leucine-rich repeat protein 15): involved in, ISS; IEA; ISO
- Foxm1 (forkhead box M1): involved in, IEA; ISS; ISO
- Gadd45a (growth arrest and DNA-damage-inducible, alpha): involved in, IEP PMID:11964479
- Khdrbs1 (KH RNA binding domain containing, signal transduction associated 1): involved in, ISS

Genes annotated directly: involved in, IEA; ISO (6):
Ccna2 Fbxl7 Lats1 Plcb1 Taf2 Ush1c

Genes annotated directly: involved in, ISS; ISO (4):
- Kdm8 (lysine demethylase 8)
- Plk1 (polo-like kinase 1)
- Arpp19 (cAMP-regulated phosphoprotein 19)
- Birc5 (baculoviral IAP repeat-containing 5)

Genes annotated directly: involved in, IBA (5):
- Cdc25b (cell division cycle 25B)
- Cdk10 (cyclin-dependent kinase 10)
- Cdk2 (cyclin dependent kinase 2)
- Cdk4 (cyclin-dependent kinase 4)
- Cdk6 (cyclin-dependent kinase 6)

Genes annotated directly: acts upstream of or within, ISO (9):
Ppm1d Wnt10b Dbx2 Calm1 Chek1 Kat14 Skp2 Calm3 Calm2

Genes annotated directly: involved in, ISO (10):
- Abcb1a (ATP binding cassette subfamily B member 1A)
- Ccdc57 (coiled-coil domain containing 57)
- Ccny (cyclin Y)
- Cdc25c (cell division cycle 25C)
- Chek2 (checkpoint kinase 2)
- Mastl (microtubule associated serine/threonine kinase-like)
- Nes (nestin)
- Tpd52l1 (TPD52 like 1)
- Ube2a (ubiquitin-conjugating enzyme E2A)
- Usp22 (ubiquitin specific peptidase 22)
